Organism: Aspergillus nidulans FGSC A4
Source: Gene Ontology annotations
Aspect: molecular function
Evidence codes: IBA biological aspect of ancestor; IEA electronic annotation

Genes annotated directly (1):
- ANIA_07028 (uncharacterized protein): enables, IBA; IEA

GO term: thymidylate synthase activity
Catalysis of the reaction: 5,10-methylenetetrahydrofolate + dUMP = 7,8-dihydrofolate + thymidylate.
Identifier: GO:0004799
Parent terms: is a 5,10-methylenetetrahydrofolate-dependent methyltransferase activity
